GO term: neuronal dense core vesicle
Species: Macaca mulatta
Database: Gene Ontology annotations
Description: A dense core vesicle (granule) that is part of a neuron. These vesicles typically contain neuropeptides. They can be found in all parts of neurons, including the soma, dendrites, axonal swellings (varicosities) and synaptic terminals.
Identifier: GO:0098992
Parent terms: is a dense core granule
Child terms with annotated genes: neuronal dense core vesicle membrane (1); neuronal dense core vesicle lumen (4)
Aspect: cellular component
Evidence codes: IEA electronic annotation; ISS sequence or structural similarity

Genes annotated directly (2):
- CHGA (chromogranin A): located in, IEA
- NPY (neuropeptide Y): located in, IEA; ISS

Genes annotated directly: is active in, IEA (11):
- ADRB1 (adrenoceptor beta 1)
- ADRB2 (adrenoceptor beta 2)
- BDNF (brain derived neurotrophic factor)
- CACNA2D1 (calcium voltage-gated channel auxiliary subunit alpha2delta 1)
- DVL1 (dishevelled segment polarity protein 1)
- GNAI2 (G protein subunit alpha i2)
- P2RX2 (purinergic receptor P2X 2)
- PDYN (prodynorphin)
- PLCB2 (phospholipase C beta 2)
- SCG2 (secretogranin II)
- STXBP5L (syntaxin binding protein 5L)

Further genes annotated to more specific terms (4):
- PENK (proenkephalin)
- SYT5 (synaptotagmin 5)
- IGF1 (insulin like growth factor 1)
- VPS13A (vacuolar protein sorting 13 homolog A)
